Organism: Sus scrofa
Source: Gene Ontology annotations
Aspect: molecular function
Evidence codes: IBA biological aspect of ancestor; IEA electronic annotation

Genes annotated directly (2):
- APOM (apolipoprotein M): enables, IBA; IEA
- ABCA12 (ATP binding cassette subfamily A member 12): enables, IBA; IEA

Genes annotated directly: enables, IEA (9):
- ABCA1 (ATP binding cassette subfamily A member 1)
- ABCA4 (ATP binding cassette subfamily A member 4)
- APOB (apolipoprotein B)
- APOE (apolipoprotein E)
- LOC102157603
- MTTP (microsomal triglyceride transfer protein)
- NPC1 (NPC intracellular cholesterol transporter 1)
- NPC1L1 (NPC1 like intracellular cholesterol transporter 1)
- PITPNM2 (phosphatidylinositol transfer protein membrane associated 2)

Genes annotated directly: enables, IBA (10):
A0A8W4FFV6, ABCA13, ABCA14, ABCA16, ABCA3, ABCA5, ABCA6, ABCA8, ABCA9, GM2A

Further genes annotated to more specific terms (93):
A0A286ZPP1, A0A287AE00, A0A8W4FFD2, ABCA2, ABCA7, ABCB1, ABCG1, ABCG5, ANO3, ANO4, APOA1, APOA4, APOA5, ARV1, ATG2A, ATG2B, ATG9A, ATG9B, ATP10A, ATP10B, ATP10D, ATP11A, ATP11B, ATP11C, ATP8A1,
ATP8B1, ATP8B2, ATP8B3, ATP8B4, ATP9A, ATP9B, C2CD2L, CDC50A, CDC50B, CERT1, CIDEA, CIDEB, CLPTM1L, ESYT1, FABP1, GLTP, GLTPD2, GRAMD1B, GRAMD1C, I3LV60, LOC100156421, LOC100523747, LOC100621260, LOC100625134, MFSD2A,
NME4, OSBP, OSBPL10, OSBPL11, OSBPL3, OSBPL5, OSBPL6, OSBPL7, OSBPL8, PCTPA, PHETA1, PHETA2, PITPNA, PITPNB, PITPNC1, PITPNM1, PLEKHA8, PLEKHJ1, PLSCR1, PLSCR3, PLSCR4, PLSCR5, PLTP, PPP1R1B, PRELID1,
PRELID2, PRELID3B, RFT1, SERINC5, STAR, STARD3NL, STARD4, STARD5, STARD7, TMEM41B, TMEM63B, TRIAP1, TSPO, VAT1, VPS13A, VPS13C, VPS13D, XKR8

GO term: lipid carrier activity
Directly binding to a specific lipid and delivering it either to an acceptor molecule or to a specific location.
Identifier: GO:0005319
Parent terms: is a molecular carrier activity
Child terms with annotated genes: lipid transfer activity (62); intramembrane lipid carrier activity (48); lipid chaperone activity (1)
